Organism: Drosophila melanogaster
Source: Alliance of Genome Resources disease annotations
Evidence codes: IEA electronic annotation

Associated genes (4):
- CG10226 (uncharacterized protein): implicated via orthology, IEA based on Abcb4 (Mmu)
- Mdr49 (Multi drug resistance 49): implicated via orthology, IEA based on Abcb4 (Mmu)
- Mdr50 (Multi drug resistance 50): implicated via orthology, IEA based on Abcb4 (Mmu)
- Mdr65 (Multi drug resistance 65): implicated via orthology, IEA based on Abcb4 (Mmu)

Disease: Gallbladder Disease 1
Identifier: DOID:9004618
Synonyms: CHOLELITHIASIS, LOW PHOSPHOLIPID-ASSOCIATED; GBD1; LPAC
Parent terms: is a gallbladder disease; is a Gallstones
